Curated gene-disease associations, Comparative Toxicogenomics Database
Organism: Homo sapiens

NEURODEGENERATION WITH BRAIN IRON ACCUMULATION 4: C19ORF12 (OMIM 614298)
NEURODEGENERATION WITH BRAIN IRON ACCUMULATION 5: WDR45 (OMIM 300894)
NEURODEGENERATION WITH BRAIN IRON ACCUMULATION 6: COASY (OMIM 615643)
NEURODEVELOPMENTAL DISORDER WITH BRAIN ABNORMALITIES, POOR GROWTH, AND DYSMORPHIC FACIES: ADAT3 (OMIM 615286)
NEURODEVELOPMENTAL DISORDER WITH DYSMORPHIC FEATURES, SPASTICITY, AND BRAIN ABNORMALITIES: PGAP1 (OMIM 615802)
NEURODEVELOPMENTAL DISORDER WITH EPILEPSY, CATARACTS, FEEDING DIFFICULTIES, AND DELAYED BRAIN MYELINATION: NACC1 (OMIM 617393)
NEURODEVELOPMENTAL DISORDER WITH FEEDING DIFFICULTIES, THIN CORPUS CALLOSUM, AND FOOT DEFORMITY: TAF2 (OMIM 615599)
NEURODEVELOPMENTAL DISORDER WITH HEARING LOSS, SEIZURES, AND BRAIN ABNORMALITIES: AFG2A (OMIM 616577)
NEURODEVELOPMENTAL DISORDER WITH HYPOTONIA AND IMPAIRED EXPRESSIVE LANGUAGE AND WITH OR WITHOUT SEIZURES: DEAF1 (OMIM 617171)
NEURODEVELOPMENTAL DISORDER WITH HYPOTONIA, IMPAIRED LANGUAGE, AND DYSMORPHIC FEATURES: CHAMP1 (OMIM 616579)
NEURODEVELOPMENTAL DISORDER WITH HYPOTONIA, SEIZURES, AND ABSENT LANGUAGE: HECW2 (OMIM 617268)
NEURODEVELOPMENTAL DISORDER WITH HYPOTONIA, SPEECH DELAY, AND DYSMORPHIC FACIES: CERT1 (OMIM 616351)
NEURODEVELOPMENTAL DISORDER WITH HYPOTONIA, STEREOTYPIC HAND MOVEMENTS, AND IMPAIRED LANGUAGE: MEF2C (OMIM 613443)
NEURODEVELOPMENTAL DISORDER WITH MICROCEPHALY AND GRAY SCLERAE: PUS3 (OMIM 617051)
NEURODEVELOPMENTAL DISORDER WITH NEONATAL RESPIRATORY INSUFFICIENCY, HYPOTONIA, AND FEEDING DIFFICULTIES: PURA (OMIM 616158)
NEURODEVELOPMENTAL DISORDER WITH OR WITHOUT ANOMALIES OF THE BRAIN, EYE, OR HEART: RERE (OMIM 616975)
NEURODEVELOPMENTAL DISORDER WITH OR WITHOUT HYPERKINETIC MOVEMENTS AND SEIZURES, AUTOSOMAL DOMINANT: GRIN1 (OMIM 614254)
NEURODEVELOPMENTAL DISORDER WITH OR WITHOUT HYPOTONIA, SEIZURES, AND CEREBELLAR ATROPHY: PIGG (OMIM 616917)
NEURODEVELOPMENTAL DISORDER WITH PROGRESSIVE MICROCEPHALY, SPASTICITY, AND BRAIN IMAGING ABNORMALITIES: MFSD2A (OMIM 616486)
NEURODEVELOPMENTAL DISORDER WITH PROGRESSIVE SPASTICITY AND BRAIN WHITE MATTER ABNORMALITIES: HPDL (OMIM 619026)
NEURODEVELOPMENTAL DISORDER WITH SPASTIC DIPLEGIA AND VISUAL DEFECTS: CTNNB1 (OMIM 615075)
NEURODEVELOPMENTAL DISORDER WITH SPASTIC PARAPLEGIA AND MICROCEPHALY: GPT2 (OMIM 616281)
NEUROLOGIC, ENDOCRINE, AND PANCREATIC DISEASE, MULTISYSTEM, INFANTILE-ONSET 1: PTRH2 (OMIM 616263)
NEURONOPATHY, DISTAL HEREDITARY MOTOR, AUTOSOMAL DOMINANT 4: HSPB3 (OMIM 613376)
NEURONOPATHY, DISTAL HEREDITARY MOTOR, AUTOSOMAL DOMINANT 6: FBXO38 (OMIM 615575)
NEURONOPATHY, DISTAL HEREDITARY MOTOR, AUTOSOMAL RECESSIVE 5: DNAJB2 (OMIM 614881)
NEUROPATHY, HEREDITARY MOTOR AND SENSORY, TYPE VIB, WITH OPTIC ATROPHY: SLC25A46 (OMIM 616505)
NEUROPATHY, HEREDITARY SENSORY AND AUTONOMIC, TYPE IA: SPTLC1 (OMIM 162400)
NEUROPATHY, HEREDITARY SENSORY AND AUTONOMIC, TYPE IC: SPTLC2 (OMIM 613640)
NEUROPATHY, HEREDITARY SENSORY AND AUTONOMIC, TYPE IX, WITH DEVELOPMENTAL DELAY: TECPR2 (OMIM 615031)
NEUROPATHY, HEREDITARY SENSORY AND AUTONOMIC, TYPE VI: DST (OMIM 614653)
NEUROPATHY, HEREDITARY SENSORY AND AUTONOMIC, TYPE VII: SCN11A (OMIM 615548)
NEUROPATHY, HEREDITARY SENSORY AND AUTONOMIC, TYPE VIII: PRDM12 (OMIM 616488)
NEUROPATHY, HEREDITARY SENSORY, TYPE ID: ATL1 (OMIM 613708)
NEUROPATHY, HEREDITARY SENSORY, TYPE IE: DNMT1 (OMIM 614116)
NEUROPATHY, HEREDITARY SENSORY, TYPE IF: ATL3 (OMIM 615632)
NEUROPATHY, HEREDITARY SENSORY, TYPE IIC: KIF1A (OMIM 614213)
NEUTROPENIA, SEVERE CONGENITAL, 5, AUTOSOMAL RECESSIVE: VPS45 (OMIM 615285)
NEUTROPENIA, SEVERE CONGENITAL, 6, AUTOSOMAL RECESSIVE: JAGN1 (OMIM 616022)
NEUTROPENIA, SEVERE CONGENITAL, 7, AUTOSOMAL RECESSIVE: CSF3R (OMIM 617014)
